Organism: Homo sapiens
Source: DisGeNET, all sources
Class: Disease or Syndrome

Score below 0.1, mostly text-mined (8):
EPHA2, BCL2, ETS1, FLT4, STAT3, VEGFA, IKBKG, YTHDF2

Disease: Kaposi's sarcoma-associated herpesvirus infection
UMLS: C1955634
